microRNA set: THOC3
Species: Homo sapiens
Database: miEAA, miRTarBase mature

microRNAs (3):
hsa-miR-181b-5p, hsa-miR-27a-3p, hsa-miR-27b-3p
